mental disorders
Homo sapiens, Harmonizome dataset GAD Gene-Disease Associations

Set type: disease
Association: gene-disease associations curated from genetic association studies
Measurement: genetic association by data aggregation from genome-wide association and other genetic association studies

Genes (25):
ABCD1 ADAM19 ATP6V1B2 BPI CNTNAP2 COL4A1 COL4A2 DIPK1A EFNA5 ERC2 KMT2C MAD1L1 MYO18B NALCN NCKAP5 NPAS3 NTM PAQR5 PGPEP1 PHF8 PTPRN2 RFX2 SAA2 SMARCAD1 VAT1L
